# larval serotonergic SE3 neuron

Organism: Drosophila melanogaster
Source: Alliance of Genome Resources curated wild-type expression

Larval serotonergic SE neuron whose cell body is located in the labial segment. Approximately three of these, identified by Valles and White, 1988, have cell bodies in an anterior ventromedial position. An additional two, identified by Huser et al., 2012, have smaller cell bodies and are in a more posterolateral position.

Genes expressed here (2):
- ple (pale): (third instar larval stage, in situ reporter) PMID:27936023
- SerT (Serotonin transporter): (third instar larval stage, RNA in situ) PMID:21314480; (third instar larval stage, immunohistochemistry) PMID:21314480

Identifier: FBbt:00110952
Parent terms: is a serotonergic SE3 neuron; is a larval serotonergic SE neuron
